regulation of transcription by RNA polymerase III
Schizosaccharomyces pombe, Gene Ontology annotations

Any process that modulates the frequency, rate or extent of transcription mediated by RNA ploymerase III.

Identifier: GO:0006359
Synonyms: regulation of transcription from Pol III promoter; regulation of transcription from RNA polymerase III promoter
Parent terms: is a regulation of DNA-templated transcription
Regulates: regulates transcription by RNA polymerase III
Child terms with annotated genes: negative regulation of transcription by RNA polymerase III (1); positive regulation of transcription by RNA polymerase III (1)
Aspect: biological process
Evidence codes: IBA biological aspect of ancestor

Genes annotated directly (2):
- ckb1 (CK2 family regulatory subunit Ckb1): involved in, IBA
- ckb2 (CK2 family regulatory subunit protein): involved in, IBA

Further genes annotated to more specific terms (2):
- bdp1 (transcription factor TFIIIB complex subunit Bdp1)
- maf1 (RNA polymerase III-inhibiting protein Maf1)
